# decreased t cell proliferation

Organism: Mus musculus (genes given as human orthologs)
Source: Harmonizome dataset MPO Gene-Phenotype Associations
Set type: phenotype
Association: gene-phenotype associations from phenotyping studies of knockout mice
Measurement: association by various assays depending on phenotype

reduction in the ability of a naive T cell population to undergo rapid expansion by cell division in response to stimuli (Mammalian Phenotype Ontology, MP_0005095)

Genes (148):
- ACKR4 (atypical chemokine receptor 4)
- AHNAK (AHNAK nucleoprotein)
- ARHGEF6 (Rac/Cdc42 guanine nucleotide exchange factor 6)
- BCL10 (BCL10 immune signaling adaptor)
- BCL2L1 (BCL2 like 1)
- BCL6B (BCL6B transcription repressor)
- BCLAF1 (BCL2 associated transcription factor 1)
- BHLHE40 (basic helix-loop-helix family member e40)
- BHLHE41 (basic helix-loop-helix family member e41)
- BTLA (B and T lymphocyte associated)
- CADM1 (cell adhesion molecule 1)
- CARD11 (caspase recruitment domain family member 11)
- CARMIL2 (capping protein regulator and myosin 1 linker 2)
- CCL5 (C-C motif chemokine ligand 5)
- CCND3 (cyclin D3)
- CCR2 (C-C motif chemokine receptor 2)
- CCR5 (C-C motif chemokine receptor 5)
- CD226 (CD226 molecule)
- CD247 (CD247 molecule)
- CD28 (CD28 molecule)
- CD2AP (CD2 associated protein)
- CD4 (CD4 molecule)
- CD44 (CD44 molecule (IN blood group))
- CD48 (CD48 molecule)
- CD5 (CD5 molecule)
- CD74 (CD74 molecule)
- CD83 (CD83 molecule)
- CD86 (CD86 molecule)
- CDK6 (cyclin dependent kinase 6)
- CDKN1B (cyclin dependent kinase inhibitor 1B)
- CIITA (class II major histocompatibility complex transactivator)
- CORO1A (coronin 1A)
- CRH (corticotropin releasing hormone)
- DBNL (drebrin like)
- DCLRE1C (DNA cross-link repair 1C)
- DIAPH1 (diaphanous related formin 1)
- DOCK8 (dedicator of cytokinesis 8)
- DUSP10 (dual specificity phosphatase 10)
- E2F1 (E2F transcription factor 1)
- EPHB6 (EPH receptor B6)
- ERAP1 (endoplasmic reticulum aminopeptidase 1)
- ETS1 (ETS proto-oncogene 1, transcription factor)
- FCER1G (Fc epsilon receptor Ig)
- FYB1 (FYN binding protein 1)
- FYN (FYN proto-oncogene, Src family tyrosine kinase)
- G6PC2 (glucose-6-phosphatase catalytic subunit 2)
- HAVCR2 (hepatitis A virus cellular receptor 2)
- HCLS1 (hematopoietic cell-specific Lyn substrate 1)
- HLA-DMA (major histocompatibility complex, class II, DM alpha)
- HR (HR lysine demethylase and nuclear receptor corepressor)
- HRH1 (histamine receptor H1)
- ICOS (inducible T cell costimulator)
- IGHM (immunoglobulin heavy constant mu)
- IL10 (interleukin 10)
- IL15RA (interleukin 15 receptor subunit alpha)
- IL1R1 (interleukin 1 receptor type 1)
- IL2 (interleukin 2)
- IL21R (interleukin 21 receptor)
- IL23A (interleukin 23 subunit alpha)
- IL2RB (interleukin 2 receptor subunit beta)
- IL2RG (interleukin 2 receptor subunit gamma)
- IL4R (interleukin 4 receptor)
- IMPDH1 (inosine monophosphate dehydrogenase 1)
- IRF4 (interferon regulatory factor 4)
- ITGAD (integrin subunit alpha D)
- ITGAL (integrin subunit alpha L)
- ITGAM (integrin subunit alpha M)
- ITGB2 (integrin subunit beta 2)
- ITK (IL2 inducible T cell kinase)
- JAK3 (Janus kinase 3)
- KSR1 (kinase suppressor of ras 1)
- LAT (linker for activation of T cells)
- LBR (lamin B receptor)
- LCK (LCK proto-oncogene, Src family tyrosine kinase)
- LCP2 (lymphocyte cytosolic protein 2)
- LEP (leptin)
- LEPR (leptin receptor)
- LIF (LIF interleukin 6 family cytokine)
- LIG4 (DNA ligase 4)
- LRFN2 (leucine rich repeat and fibronectin type III domain containing 2)
- LY9 (lymphocyte antigen 9)
- MALT1 (MALT1 paracaspase)
- MAP4K3 (mitogen-activated protein kinase kinase kinase kinase 3)
- MAPK14 (mitogen-activated protein kinase 14)
- MAPK3 (mitogen-activated protein kinase 3)
- MAPK8 (mitogen-activated protein kinase 8)
- MAPK9 (mitogen-activated protein kinase 9)
- MMP19 (matrix metallopeptidase 19)
- MYC (MYC proto-oncogene, bHLH transcription factor)
- NCKAP1L (NCK associated protein 1 like)
- NEDD4 (NEDD4 E3 ubiquitin protein ligase)
- NFAT5 (nuclear factor of activated T cells 5)
- NFKB1 (nuclear factor kappa B subunit 1)
- NFKBIA (NFKB inhibitor alpha)
- NFKBID (NFKB inhibitor delta)
- NUP98 (nucleoporin 98 and 96 precursor)
- PDCD1LG2 (programmed cell death 1 ligand 2)
- PGAP3 (post-GPI attachment to proteins phospholipase 3)
- PIK3CG (phosphatidylinositol-4,5-bisphosphate 3-kinase catalytic subunit gamma)
- PIM2 (Pim-2 proto-oncogene, serine/threonine kinase)
- PLAU (plasminogen activator, urokinase)
- PPM1D (protein phosphatase, Mg2+/Mn2+ dependent 1D)
- PPP3CA (protein phosphatase 3 catalytic subunit alpha)
- PPP3CB (protein phosphatase 3 catalytic subunit beta)
- PRKCE (protein kinase C epsilon)
- PRKCH (protein kinase C eta)
- PRKCQ (protein kinase C theta)
- PRKDC (protein kinase, DNA-activated, catalytic subunit)
- PSMB10 (proteasome 20S subunit beta 10)
- PTGER4 (prostaglandin E receptor 4)
- PTPN9 (protein tyrosine phosphatase non-receptor type 9)
- PTPRC (protein tyrosine phosphatase receptor type C)
- PTPRCAP (protein tyrosine phosphatase receptor type C associated protein)
- RAC2 (Rac family small GTPase 2)
- RAG2 (recombination activating 2)
- RAP1A (RAP1A, member of RAS oncogene family)
- RASGRP1 (RAS guanyl releasing protein 1)
- RCAN1 (regulator of calcineurin 1)
- REL (REL proto-oncogene, NF-kB subunit)
- RELA (RELA proto-oncogene, NF-kB subunit)
- RELB (RELB proto-oncogene, NF-kB subunit)
- RHOH (ras homolog family member H)
- RIPK2 (receptor interacting serine/threonine kinase 2)
- SASH3 (SAM and SH3 domain containing 3)
- SELENOK (selenoprotein K)
- SELL (selectin L)
- SH2D2A (SH2 domain containing 2A)
- SKAP1 (src kinase associated phosphoprotein 1)
- SKIL (SKI like proto-oncogene)
- STAT5B (signal transducer and activator of transcription 5B)
- STAT6 (signal transducer and activator of transcription 6)
- SUCNR1 (succinate receptor 1)
- TERC (telomerase RNA component)
- TESPA1 (thymocyte expressed, positive selection associated 1)
- THEMIS (thymocyte selection associated)
- TNFRSF13C (TNF receptor superfamily member 13C)
- TNFRSF1B (TNF receptor superfamily member 1B)
- TNFRSF4 (TNF receptor superfamily member 4)
- TNFSF13B (TNF superfamily member 13b)
- TNFSF14 (TNF superfamily member 14)
- TNFSF4 (TNF superfamily member 4)
- TP53 (tumor protein p53)
- TYROBP (transmembrane immune signaling adaptor TYROBP)
- UBE2N (ubiquitin conjugating enzyme E2 N)
- VAV1 (vav guanine nucleotide exchange factor 1)
- WAS (WASP actin nucleation promoting factor)
- WIPF1 (WAS/WASL interacting protein family member 1)
- ZAP70 (zeta chain of T cell receptor associated protein kinase 70)

Link: http://www.informatics.jax.org/searches/Phat.cgi?id=MP:0005095
